Organism: Mus musculus (genes given as human orthologs)
Source: Harmonizome dataset Allen Brain Atlas Adult Mouse Brain Tissue Gene Expression Profiles
Set type: tissue
Association: gene-tissue associations by differential expression of gene across tissues
Measurement: gene expression by in situ hybridization

High expression (837):
OR13A1, NUP62, TMEM41B, DNAJC5B, KISS1, PPP1R14B, TMX2, TIMM10, OR10J5, ZNF639, MAP1LC3A, UBQLN3, ISCU, TMPRSS7, NDUFA2, KCNJ8, HOXA4, OFD1, MAP1LC3B, GIGYF2, TAAR6, TMEM54, POT1, POP7, WDR45,
FIG4, FTSJ3, PCDHGA2, SLC50A1, ADAMTS10, EHMT1, NHLRC2, OR2T6, CLIC5, MUC20, PDCL3, AURKA, HOXD10, ATP5MF, CAMSAP3, BAP1, AVL9, ZNF341, TUT4, PSMA8, GGCT, XPNPEP2, HSP90AB1, VSTM4, SLC6A18,
TMEM170A, DPH7, SPATA33, ALG2, LY86, IRAK1BP1, PCNX3, TSHZ2, MLLT11, PLEKHM1, FGGY, LYSMD3, EMD, EMILIN3, ESD, VAPB, EMP2, MPP4, GSR, FADS3, BTD, ATP5MC3, SHOX2, ACAD8, TEFM,
ANGPTL1, AWAT1, TRAF3, PNPO, GTF3A, SLC71A1, FAM135A, ZNF462, DCAF4, DNASE1, ALG1, MCM6, SGPP1, APEH, LRMDA, ACADS, ANKRD28, XCL1, EGF, SLC38A5, DSC2, CLYBL, MSTO1, PYCR2, THUMPD2,
IKBIP, NDUFA8, EXOG, MEPE, THTPA, SLC6A19, VWA5B1, RNF7, MUS81, PRR9, PALB2, UTP3, NOP10, GNPNAT1, GABRA6, SPON2, C1QL4, ZCWPW1, FBXO28, SLC10A5, GUCY1A2, SNRPD2, PAQR8, C8orf74, FUT4,
LSM14B, PHB2, GPR45, RNF166, COA3, EIF3D, CIMAP1D, PARN, MYDGF, MIX23, TUBA3E, ZC3H12C, ATP5MJ, LONP2, CATSPERD, TMCO1, CSTB, PSMC3, PADI1, ZNF32, DYNC1LI2, TSSC4, C9orf85, FRRS1, AICDA,
CKAP2L, COPS5, ACOT8, MRPL46, EPS15L1, ELAVL2, CIB2, ARTN, BABAM1, LETM1, STX19, WDR1, CHURC1, RUFY4, DYNLT3, PRDM14, ELP3, SNCG, MBTPS2, LRP2BP, TOPBP1, MRPL13, SEMA4F, RNF151, NCOA4,
P4HTM, MYH7, TUFM, TMEM17, PDCD6, AOC2, TMEM135, IHO1, OR51D1, OASL, MOCS2, PDGFRL, SNRNP35, DYTN, DDX1, MSMO1, ALOX5, MFSD12, METTL21C, SNX19, PSMD12, EPRS1, CABYR, NFAM1, UPF3B,
TAS2R7, FHIT, ZC2HC1C, SPOPL, PARPBP, PSMD5, PIF1, PIP4P2, OR2C1, MCOLN1, PHLPP2, GNGT1, TIGAR, PNPLA7, TMEM169, PSMD14, H1-8, MARCHF5, METTL26, NAA60, GUK1, FRS3, ZC3H6, NEDD1, JKAMP,
CCDC61, ADAMTSL2, ARHGAP28, M6PR, NEURL4, SNX22, ABCC2, SLCO6A1, ARMC10, LPIN1, KLHDC8A, ATP8A2, UBE2V2, BIN3, LMX1B, ZNF438, MAP3K20, ATRAID, RFX6, FARSB, PDE6D, DTD1, EIF2AK1, KRTAP15-1, GREM2,
CCDC177, CCDC54, DGKE, ETNK2, HLX, GPR37, MANEA, ZFHX4, SGCD, GTSE1, CUL5, FOXI1, CCDC25, TMEM273, ANKRD35, NSUN6, SUDS3, TCEAL7, ATP9B, ADIPOR2, GAB3, AGPAT3, B3GNT8, HCRTR2, ATP6V1E1,
COPB2, RUNX1, OTOS, NANOG, SGSM3, DENND3, KCNG2, SFN, ANKRD55, PRODH2, FDPS, ARHGDIG, LAX1, TSPYL5, DENND5A, ANTKMT, DYNC1I1, SLC2A4, MOK, UPK1B, MAN1B1, ACSL1, PLBD2, UMODL1, CHP1,
POF1B, CXCR1, KCNA3, MGST2, SNRPN, YIF1A, MMP15, SNX5, RCBTB2, BPNT2, MYL12B, TAS2R4, SPATC1L, PI4K2B, EMB, EVA1B, COX7B, NUDT12, STAU2, CHLSN, MRPL4, SCTR, TNNI3K, SFRP4, SYT3,
PTPN18, GYG1, KLHL15, SLC25A31, MYBPHL, POLDIP2, TSSK3, TIMM22, ARID1A, C2CD4C, TMEM250, OR4Q3, APCS, ALX1, ABRAXAS2, YWHAH, EIF1B, SH2D7, PDSS2, DNPEP, MAGEE1, NME5, GATAD1, IFNGR1, PPIL1,
NUPR2, TMC1, IGF1, HSPD1, LOC101929469, GBX2, LRRC27, MTRFR, PKLR, GJA8, TRAPPC4, MICOS10, CCNDBP1, KIF13B, RRAGC, CDKN2B, CD300LG, OLIG3, RNF115, SLCO3A1, ZFP3, CXCL3, GFRAL, RAB20, ELF4,
BAZ2B, HSPA9, ACAT2, TRIM55, PSMA6, DBX2, NT5C, SERPINA11, IRF7, ZNRD2, GABPB2, NIPA1, SELENOI, GORASP2, ENKUR, TRAPPC5, ACTB, CLTC, FBXW8, RAB29, MTOR, FAU, ELOVL1, MOS, DNAJB7,
MMAA, GHDC, FGFR2, VSNL1, EXTL2, LNPK, GBP5, PLCL1, DAD1, ERAL1, BTNL9, VEPH1, IRAK3, GFI1B, ZFX, ALLC, CNTLN, RCC2, OTOP1, OR10C1, FMC1, APLP2, WARS1, SYDE2, NR0B2,
ERVFRD-1, CCDC124, APC2, NUDT22, MAP2K7, PARP12, SELENOT, KLF8, ZNF217, SIK3, GCNT3, PSMB2, PHB1, OR52D1, GRAMD2B, ZNF397, PIGT, SUCLG1, KXD1, FIGNL1, QPRT, VDAC1, SLC25A17, DNAL1, GFRA3,
CCNH, TVP23A, LDLR, C1QTNF9B, TIGD4, PHF20, TMF1, GPR82, PAM16, STARD10, UBE3C, TRMT112, LRRC8A, PON3, AP1G1, CCR4, HPS1, WDR18, VAC14, TAS2R41, PLA2G12A, NOX1, NKIRAS1, TCP11L1, TAF11,
NDUFAF2, FGF19, BMPR2, PASK, IFT54, ATG12, FAM174C, SRD5A3, F7, DPYSL4, C10orf88, ADCY3, IMMP2L, CERT1, DNLZ, SNX6, HMMR, PTDSS1, LYG2, SEPTIN7, ZC2HC1A, LEPROT, HAPLN2, SMU1, SCNN1G,
HPS3, TCFL5, ZBTB21, PAPLN, WRNIP1, MKI67, RIT2, ATP6V1A, ZNF567, MPHOSPH8, DAP3, PRPSAP1, BEX3, UGCG, SLC22A23, REEP5, ASAH2, ADGRF4, MMEL1, KCNC4, SACK1H, PUS3, SMAP2, SDHB, TMEM255B,
SIX5, COG4, UBXN11, ZFP2, CREB1, FSHR, CNMD, TWNK, NDUFAF1, PSME2, SMPDL3A, DEPDC7, C8orf58, TAF13, SIGLEC8, SORD, PRMT7, CDC42BPG, TXNRD3, AURKB, OSR2, INHBE, BMPR1B, MAPK12, TMEM184C,
EMC9, CASP8AP2, CLASP1, MDC1, TSHB, USP54, MTREX, BCL2L1, FAM170A, UFC1, SLA, AFF3, PIN4, SMG6, COPRS, TMCC2, MICU2, CPSF2, TRIP11, WNT2B, HCRTR1, PLK1, EXOC5, PPCS, LDHD,
LAMTOR3, SLC26A8, CLCN6, SLURP1, YAE1, CYB5B, KCNA2, EIF5, HECW1, WWOX, SC5D, NFKBIE, COPS3, SLC6A15, TPT1, CCDC127, LPAR3, UBA3, EIF3F, TMPRSS11F, IK, KLC4, LCN9, ATP5PB, SAMD15,
WNT7A, TNNI3, GYS1, FZR1, CTRL, ZDHHC21, ABHD10, VPREB3, PSMA5, PSENEN, ADAM23, ANO2, TFPI, DMTF1, PLK3, GNG11, RPS27A, GPRIN2, KLHL34, PCGF3, GIMAP4, SCEL, NDUFS8, TRMT10B, MCM2,
MAGT1, MYRFL, ACACA, CXCL16, SLC51A, PRKAR1A, TIMD4, TSTD2, MTHFR, USP49, GADD45A, CCDC34, ERMP1, AMPD3, IQUB, MCCC1, LGR5, HMOX1, ITGA11, CAPZA1, SEPTIN4, TRAF5, DRG2, FRMD4A, PLAAT1,
LCTL, BACE1, MRPL19, TMEM185A, MRPL39, CARMIL2, TRAPPC3L, PPIP5K2, TMEM50A, CNTD1, SRPRB, VPS26B, GJB1, ARMCX5, YARS1, FOLR2, REM1, PPP1R27, CRH, STK3, DCTN4, PRRG4, CRTAC1, PAQR5, REX1BD,
GAS1, COPS6, SLC5A1, SGO2, ZNF208, MUM1, ATP6V1B2, PAG1, TEX36, SQLE, BRMS1L, PSMB7, MBD2, BRCA2, CNDP1, COA4, KIF3A, GPR139, LRP11, HMGB4, GPSM3, LY6G5C, AQP5, EDIL3, FHIP2A,
ABCD4, POP5, SPRYD4, YPEL5, MED4, EPS8L3, BCKDK, CD164, FBXO27, CMTM4, ATP1B4, ONECUT2, MCM9, WDR7, PIGP, RBM44, IPO4, VDAC3, DALRD3, ARHGAP42, MAP4K5, HMBOX1, RENBP, ATP7A, SCN10A,
TADA2B, PEAR1, ACTC1, PARG, SUOX, RIDA, CYTH2, IDE, LAD1, SLC25A11, COMTD1, EDEM1, OCIAD1, GREB1L, SMIM12, OR2B11, PSMA7, MED8, RAP2C, EIF3J, BIVM, CCR6, SEC24C, LBR, SLC38A12,
CAPZA3, HEYL, MSH6, AIF1, DNAJC3, CDC16, FAM170B, SIGLEC9, KIF23, GARIN5B, GMPS, HK1, KCNJ16, PAPSS2, SULT4A1, EIF5A2, RAB13, VEGFB, NACA, SACK1C, ALDOC, NDST2, MRPL32, COX16, OR5AR1,
EIF4G1, CISD1, SGPL1, MRPS28, NPHP4, IMPG1, VWA8, CLPS, RASEF, RASSF2, CEP162, KLF7, MLXIPL, MAST4, HAX1, PIP4P1, MYO6, SACM1L, GOLGB1, USO1, ACP6, MROH1, PI4K2A, PSMD13, COX6B1,
GTF2B, ELOVL6, BACH2, ABCC5, LRRIQ4, EIF4E2, TMEM150C, ATP6V0A1, CRP, COP1, MCF2, APLP1, SPRR1A, POU4F1, ZZEF1, LOC101928991, TRIB3, OGFOD3, ENDOD1, PPM1A, SLC4A8, UTP15, FKTN, PAIP2, SPMAP2L,
SERPINA5, NHS, RFC3, BSCL2, REPS1, KANSL2, LONP1, ZDHHC12, TPH2, PCYT1A, ADCYAP1R1, FAN1

Low expression (741):
RAI2, PLAT, PCED1B, KCNIP3, CDC40, PROM2, ST8SIA2, FGFBP1, RAPGEFL1, THBS1, MRC1, IQGAP3, MOXD1, LOC646862, ARHGDIB, NME6, PELP1, FOSB, TES, NARF, C11orf68, TP53I11, XRCC1, WIPI1, RFX4,
FANCD2, CHRNG, RAB17, CABP5, SLC7A11, QRFPR, AGPAT1, IL18R1, POLR2D, LGALS3, ARHGAP45, PLA2G2F, PALLD, FMOD, C1QA, HIPK1, CIC, PIGA, SEC22A, TCN2, UNC13B, U2AF2, EMILIN1, ZMAT1, RFC5,
PRKCQ, MTG2, MLIP, POFUT3, SSC5D, DTX4, TMIE, ENG, EMSY, RFC2, ZNF275, CLIC3, SMARCAD1, CTXN1, CCNB3, NEUROD2, CD37, CSPG4, BICDL2, INTS14, RNFT1, CDX1, USP2, CELF3, PLAU,
PDE7B, ANGEL1, LSM11, DLGAP5, INTS13, SLC16A2, MEF2D, SIX2, ARMCX3, SUGP2, CHIT1, TCF4, ANKRD26, TNFRSF1A, WNT10A, HTRA4, IL31RA, DCHS1, CTPS2, EYA1, CD2, HEBP1, H2AZ2, RTBDN, MPIG6B,
NAT14, SLC39A4, MORN4, ORC1, CITED2, OCEL1, CCDC60, SOX14, C7, ZCCHC24, SCN5A, LRRC2, THEM5, NT5E, IGFBP5, TMEM86A, MAD2L2, HTRA3, ZFAND3, CNNM4, RSL24D1, UNC5C, EXD2, CERS6, ZC3H12D,
FLNC, RPL37, SUSD5, ZC3H12A, TM4SF1, PRM3, CHP2, NHERF1, MRPL38, DNAJB5, CDHR5, SEMA3F, C1QC, SMARCE1, CDKN1B, BAZ1B, DMRT1, WDR82, PDXP, TRMT10C, MEF2A, CBX4, DCLK1, CHRND, SDC3,
SSTR4, SYS1, KIF2B, USP30, ZNF445, TBCCD1, NUP107, CSN3, PLA2G3, GFRA2, IL18, MAZ, TMEM150A, MB21D2, LTBP4, PPP1R3C, SPMIP10, PHC3, TIMP3, STK32B, COL23A1, HP, ZNF335, H2AJ, CIB4,
TARDBP, EDNRB, SIGLEC10, HVCN1, ANKRD53, PPP1R17, CASZ1, C9orf78, STK11, DOCK6, JPH2, FAM32A, MAK16, UQCC6, CENPC, MYOG, GLOD4, DIMT1, CXCR3, ASRGL1, ETV2, RAP2B, HS2ST1, ACE2, DDX18,
SLC3A1, SMTNL1, MICAL2, REV1, NUP35, KCNJ9, PCDHGA9, WFDC2, TPD52L3, RBM12, EGR1, MPP2, SPMIP5, FAM20A, MRPL53, MSC, KIF24, ZGPAT, HNRNPDL, SYT14, ARL13B, DAPP1, ACOT9, CLDN19, GRM8,
RAD54L2, PLCH2, NR4A3, CCDC159, B9D1, ISM1, EEPD1, PCDH20, KCTD2, ALG8, PTPRB, PAX1, MED25, CPT1B, CTU1, ZDHHC6, MAIP1, CPPED1, ARHGAP29, RGL2, MINDY2, KCTD11, CELF2, TRIM60, C1RL,
RNF25, FZD7, ARAF, SIGLEC1, TAS2R14, OR1N2, SERPINE1, SETD3, PRSS16, EIF4EBP1, PGLS, PIGS, ANKLE2, METTL25B, ESPNL, MAD2L1, CDKL3, LYSMD4, PER2, DCLRE1A, PAQR3, COL4A1, S100A8, GAS7, CTDNEP1,
SLC23A1, B2M, NR1I2, MMRN1, OLR1, NNAT, DMRTC2, C16orf46, BMPR1A, MIB2, SLC30A2, EPS8L1, KALRN, YBX3, KY, EEF2KMT, TRIL, AGBL5, GFY, MMP13, HOXA10, HOXC10, EP300, CARD6, C8G,
ARFGAP1, PLXDC1, IL2RA, SHISA7, NEU3, MMD, SRRM4, TSNAXIP1, CDK7, RAB33A, H2BW2, ABHD13, UACA, PRKG1, TDRD6, MAGI2, CBFA2T3, ERRFI1, DRD3, ABHD16B, KLHL6, SIKE1, DNAJB8, CADM1, FHIP1B,
RBM8A, PIK3R6, CCDC33, MAPKAPK5, MTCL1, IFRD1, ANKRD45, ZCCHC7, ATXN3, SAXO6, FAM107B, AGXT, GPR63, ST3GAL2, HLTF, MED30, AGAP2, CYSRT1, SLC12A9, MAPK7, TIAM2, PLXNB2, RNF141, MAN2A2, CHTF8,
CDX4, FCMR, CAPN10, OR13C8, PITPNM2, DNHD1, GFI1, CIITA, SPRY2, PLEC, SYT6, CENPE, PDLIM5, GRIN2B, GTF2A1L, SPATA46, TIA1, ACOT2, GPR21, TBX19, SFPQ, POGK, IRF2BP1, SYNGAP1, ITPKA,
SNX18, FTSJ1, CCDC73, NEIL3, MICOS13, NOTO, MLPH, SIGLECL1, NGEF, WWTR1, PSMC3IP, GPR137C, CHDH, FAM81A, SVEP1, MNT, NCF1, TRPS1, TRIM40, TWSG1, SCAI, HENMT1, CARF, ZNF436, TTYH1,
TAGAP, ANKS1B, IGFBP4, MED16, HOATZ, SMIM24, DOCK2, OR56A4, NCEH1, PTPN13, PAX6, ARK2C, JAG1, FBXL8, STXBP5, FBXL20, DGKH, SULT6B1, ATXN1, SEC14L2, CTSE, MCMDC2, VEGFA, GAPDHS, SERINC2,
ZGRF1, TOE1, FAM133B, CYB561, WBP11, CDK5R2, PRDM1, GLTPD2, BKGD, LUC7L3, NCAN, ICOS, NKAPL, SEZ6L, DTX2, PREX1, KCNK16, GAPT, MINDY4, GAL3ST3, USP27X, CD200R1L, CIDEA, SYT1, IL25,
IRX3, ANPEP, DCLRE1B, CMKLR1, NYX, NUDT2, TRIM17, USP44, KIAA0232, URI1, WDR45B, CYP27B1, SCAMP2, MATR3, GDF6, OXGR1, MRTFB, EXPH5, PHC1, EFHC1, ITM2C, TPK1, SIRT7, WDR83, PROS1,
SLC25A45, LRP5, FAM47A, XYLB, SH3D19, ITM2A, GATD1, C16orf96, JPH4, TWF1, STAMBP, PDK1, SERPINF2, POMGNT1, POLR3H, PPDPF, VWA2, MTA2, RSPH6A, LITAF, DNMT3L, ANKRD27, NPC2, MMP2, RCN3,
PABPC5, PLPP6, NINJ2, MXRA8, ECM2, DYNLRB2, PIWIL1, TIMM17B, CNKSR3, CNPPD1, CLEC7A, CDC42BPA, HDGFL3, HLA-A, LILRA5, ECHDC1, TEX13A, PHF3, CWC27, GPR162, ALPK1, HEXB, PLCG1, DDX41, EFNA2,
LINGO3, LAMC3, MALT1, TMEM132A, BCLAF1, TOR3A, LRRC32, CDH26, SPATA19, BCAP29, MFNG, LALBA, IWS1, NPL, GNB4, LRRC56, CHL1, METTL2A, FERD3L, MPRIP, TAL2, IL23A, ARHGAP23, SLC19A3, SLC25A23,
TASOR, CFAP90, EIF2AK4, RNF126, CPED1, DMRTB1, ZBTB34, PLEKHH2, OR52H1, CDIN1, PLAGL1, RLN3, TIPE2, PRKCG, CNOT2, CROCC, MPP3, SPPL2C, CDK5R1, USHBP1, CTDSPL2, JDP2, ZNF646, YTHDF3, OPTC,
DNASE2B, RAP1B, CDNF, ABCE1, SERTM1, CRYM, SSH1, LRRC26, ZP2, LRRC39, LACTB2, TEX47, KLHL40, PCDHGA5, SHISA4, TVP23B, PIWIL2, TET3, IKZF3, GPR39, BBIP1, RRS1, SLC16A11, FEZF2, TAF6L,
CFAP126, EYA3, ACR, MAP3K1, SLC17A7, RSF1, ATAD5, ELAPOR1, TSLIG2, CCR9, PDE6H, PCED1A, FLOT1, POLG2, PXMP2, MYNN, STX3, RNF133, C1QTNF4, PCDHGB5, VEGFC, MS4A1, KCNK18, SFRP5, LDHA,
NTN3, NPR2, SELENBP1, BPTF, TUBGCP2, LPP, MOSPD2, PARP6, SLC2A8, CUEDC1, CEMIP, OSBPL11, KCTD13, SACK1A, MRI1, GGA1, TAF1C, POLA2, ATP4B, CFAP184, C9orf152, TRMO, LHFPL4, CCDC68, NXT1,
RUFY1, E2F7, IL10, PLCD3, NSL1, SPTBN4, PTPN9, SUGCT, SLC44A5, NRM, GATB, LRRD1, UBE3D, KIRREL1, ZMIZ1, LUZP2, SPON1, RBM20, TMEM121B, PDYN, MOB1A, TREX2, SELENOO, HACL1, DDO,
CAPG, PLXND1, SAXO4, EPHX2, SERPINA9, NGF, BRWD3, POP4, ME3, ITK, MON1B, SUN1, DNAH1, ZNF777, CDC42EP3, CXCL17, LONRF3, MAF1, ZBTB5, PRKAG3, AEBP2, ARNT, CD151, ZNF281, BRMS1,
PRSS46P, MPV17L2, RGS9, PARP8, FBXO4, HPD, USP12, MORC1, NXPH3, GLI3, DRP2, KRT39, SASH1, CTHRC1, NIBAN2, PARP2, GLRA3, PGPEP1, SOBP, OSBPL10, CDK13, HSF5, CCDC122, EPHB3, TNRC6B,
HHEX, ZC3H18, RO60, MCCC2, DLG4, GPSM1, GJC1, SSTR1, AMOTL2, IQCC, PSIP1, CYP4A22, SLC66A2, MBOAT2, HNRNPAB, MAS1

Gene list: intermediate stratum of r7BM
